# NCOA3 (nuclear receptor coactivator 3)

Organism: Homo sapiens
Source: ChEA3 tissue library, osteoblast
Content: genes co-expressed with the factor in samples of this tissue

Co-expressed genes (300):
FBXO10, LAMB1, SLC46A3, ZFAND5, PSEN1, ZNF18, GARIN1A, GLS, TTC14, TBC1D20, OMA1, SMG1P7, ZFC3H1, LMF1, RRAGB, SLC35F5, CCNL1, CFH, OGT, OSBPL10, TUSC3, CLTCL1, TLR4, CTIF, PXDC1,
ZNF224, ZNF514, ERV3-1, NFAT5, SS18, GATAD1, MIA2, GOLGB1, FEM1B, HERPUD1, FAP, YPEL2, GSN, CNST, COG3, ZNF234, ZMYM6, SRSF8, PHKA1, GCNA, HPS5, COL8A1, CTD-3092A11.1, CMAHP, TEP1,
ZNF761, PLPP5, C19orf18, GPBP1L1, RCN1, PTPRM, KLHDC1, TMEM150A, RSRP1, MZF1, SCN8A, CTD-2331H12.5, ZNF251, MAP4K3, NRBP2, FAM231D, DUSP22, ZSCAN18, CLDN18, TREH, PRRG1, MTCL1, ZNF559-ZNF177, ATOSA, EZH1,
TTC13, RRN3P1, DNAH1, PLGLB2, IL34, KLC1, PLGLB1, RP11-632K20.7, ZNF528, MPDZ, RMDN2, SARAF, ZNF117, ITGA11, DCAF10, RP11-504P24.3, C1orf198, GLT8D2, AF011889.5, TXLNGY, GALNT11, CDC16, SLC12A4, ATP6V0A1, PIK3CA,
FAM219B, MEF2A, ZNF773, KCTD7, C6orf120, CALML6, TMEM39A, ANKDD1B, OSBPL2, SGIP1, PKD2, REEP3, WDR11, CCDC146, SERTAD4, MPZL1, EFCAB13, CLEC18B, PACS2, IGFBP7, ZNF767P, PFN1P2, USP35, WIPI1, NEDD9,
EFHD1, PRCD, INHA, PLXNA1, NUDT4, ZNF841, ITSN2, ZBTB1, STIM1, APBB2, ZNF418, ZNF320, CTBS, PROX2, TTC17, CDK13, VPS26B, CLDN12, GPC4, TSC1, ITGAV, ZNF468, KCNT2, GOLM2, TMEM260,
ZNF419, SERINC3, CCNL2, LPAR6, NPHP3, BBX, ZNF84, IFRD1, RIC1, CCDC17, EFR3A, LRRC37B, ALG2, ATP11B, IL18BP, AGO4, NALCN, RNF146, TSC22D3, EIF2AK3, RNPC3, RBM39, MFSD11, GPT, ACAD11,
ASPDH, KLHL27, LSMEM1, SERPINA3, BCLAF3, PLG, ZNF140, NRBF2, TMPRSS9, KHDC4, SH3YL1, MEX3C, PRR15, FRG1JP, RP11-411B6.6, RNF217, ZNF587, NCKAP5L, L3HYPDH, LEPROT, FADS3, ZNF354A, TBC1D2B, SNX19, WDR26,
DCAF17, IGFBP2, ZNF605, CDKN2B, ZNF550, SLC22A13, TBX19, EME2, MYL5, DNAJB14, NBR1, ETNK1, CLN8, ZNF846, POLI, ZNF436, BTBD19, GABBR1, DNAAF9, EP400P1, UBE2Q2P1, N4BP2L2, TWSG1, LINC01347, ZKSCAN8,
PLA2R1, PDCD6IP, VPS13A, GFPT1, ADAMTS7, ZC3HAV1L, CCDC186, ZNF248, DYNLT4, UVRAG, ATP10D, ITM2B, ITFG1, DMTF1, GLRB, ANKIB1, LENG8, RTN4, BTAF1, RCOR3, ERMARD, NDST2, TMEM267, ZNF577, DCAF6,
ZNF225, GOLGA8J, ZNF671, ZNF415, ZKSCAN1, ZNF12, USP40, TPD52L1, ZMYM5, PKD1P1, ADCY6, PLA2G12A, RAB11FIP1P1, PLEKHH2, TMEM80, FAM13B, GOLGA8N, VGLL4, RP4-800G7.2, LAMP2, LRRC37A16P, GOLPH3, SLC35B3, HECTD4, PRPF39,
ZNF600, UBN2, KATNIP, SLC22A14, TIGD6, PCMTD2, NDFIP1, GCC2, MCL1, RP11-927P21.5, RP11-619A10.1, IL3RA, CATSPERE, ZNF211, RPL32P3, DEPTOR, SUPT7L, FAM156A, RGL4, WWC3, GPATCH2L, PCF11, RIMOC1, COG5, GON4L
